Organism: Saccharomyces cerevisiae S288C
Source: Gene Ontology annotations
Aspect: cellular component
Evidence codes: IBA biological aspect of ancestor; IDA direct assay; IEA electronic annotation; IMP mutant phenotype; IPI physical interaction; NAS non-traceable author statement

Genes annotated directly (4):
- TPS1: part of, IDA PMID:1425702; IMP PMID:1425702; NAS PMID:9194697; IPI with TPS2 PMID:9837904; 3 more
- TPS2 (trehalose-phosphatase TPS2): part of, NAS PMID:9194697; IPI with TPS1 PMID:9837904; IPI with TSL1 PMID:9837904; IPI with TPS3 PMID:9837904; 2 more
- TPS3 (trehalose 6-phosphate synthase/phosphatase complex subunit): part of, NAS PMID:9194697; IPI with TPS1 PMID:9837904; IPI with TPS2 PMID:9837904; IPI with TSL1 PMID:9837904; 2 more
- TSL1 (trehalose 6-phosphate synthase/phosphatase complex subunit): part of, NAS PMID:9194697; IPI with TPS1 PMID:9837904; IPI with TPS2 PMID:9837904; IPI with TPS3 PMID:9837904; 2 more

GO term: alpha,alpha-trehalose-phosphate synthase complex (UDP-forming)
A protein complex that possesses alpha,alpha-trehalose-phosphate synthase (UDP-forming) and trehalose-phosphatase activities, and thus catalyzes two reactions in trehalose biosynthesis. In the complex identified in Saccharomyces, Tps1p has alpha,alpha-trehalose-phosphate synthase (UDP-forming) activity, Tps2p has trehalose 6-phosphate phosphatase activity; Tps3p is a regulatory subunit, and an additional subunit, Tsl1p, may be present.
Identifier: GO:0005946
Synonyms: trehalose-6-phosphate synthase complex; trehalose-6-phosphate synthase/phosphatase; UDP-glucose-glucosephosphate glucosyltransferase complex
Parent terms: is a transferase complex; part of cytoplasm
